# Congenital Myasthenic Syndrome, Fast-Channel

Organism: Rattus norvegicus
Source: Rat Genome Database disease ontology annotations
Evidence codes: ISO sequence orthology

Genes annotated directly (3):
- Chrna1 (cholinergic receptor nicotinic alpha 1 subunit): ISO from CTD
- Chrnd (cholinergic receptor nicotinic delta subunit): ISO from CTD
- Chrne (cholinergic receptor nicotinic epsilon subunit): ISO from CTD

Identifier: DOID:9006988
Parent terms: is a congenital myasthenic syndrome
Child terms with annotated genes: congenital myasthenic syndrome 1B (1); congenital myasthenic syndrome 3B (1); congenital myasthenic syndrome 4B (1)
